Organism: Homo sapiens
Source: miEAA, NPInter mature

microRNAs (1):
hsa-miR-744-3p

microRNA set: MRPS2
